Organism: Mus musculus
Source: Enrichr library MGI Mammalian Phenotype 2017
Set type: genes associated with a phenotype

Genes (13):
Bmp7, Cripto, Furin, Itga5, Lmo2, Mixl1, Plpp3, Psen1, Tcf15, Trim28, Txnrd1, Vcl, Zfp568

Gene list: MP:0012173 short rostral-caudal axis
